Organism: Rattus norvegicus
Source: Gene Ontology annotations
Aspect: molecular function
Evidence codes: IDA direct assay; IEA electronic annotation; IPI physical interaction; ISO sequence orthology

Genes annotated directly (4):
- Hsp90aa1 (heat shock protein 90 alpha family class A member 1): enables, IDA PMID:19910677
- Rhoa (ras homolog family member A): enables, IPI with Arhgdia PMID:17379756
- Rac1 (Rac family small GTPase 1): enables, IPI with Arhgdia PMID:22564631
- Plxnb3 (plexin B3): enables, IEA; ISO

GO term: Rho GDP-dissociation inhibitor binding
Binding to a Rho GDP-dissociation inhibitor protein.
Identifier: GO:0051022
Synonyms: Rho GDI binding
Parent terms: is a GDP-dissociation inhibitor binding
